# endocytosis: abnormal

Organism: Saccharomyces cerevisiae S288C
Source: Saccharomyces Genome Database phenotype annotations

The uptake and delivery of external materials or membrane constituents by the invagination of a small region of the plasma membrane to form a new membrane-bounded vesicle.

Genes whose perturbation gives this phenotype (9):
- ARG82 (inositol polyphosphate multikinase): null, classical genetics PMID:12391334
- RAV1 (Rav1p): unspecified, classical genetics, accumulates early endosome-like structures PMID:15090613
- RCY1 (Rcy1p): null, classical genetics, defect in recycling FM4-64 to plasma membrane PMID:32074001
- KCS1 (inositol polyphosphate kinase KCS1): null, classical genetics PMID:12391334
- DRS2 (aminophospholipid-translocating P4-type ATPase DRS2): null, classical genetics, defect in recycling FM4-64 to plasma membrane PMID:32074001
- VPS1 (dynamin-like GTPase VPS1): reduction of function, classical genetics, Most cells showed delayed scission when the patch moved a normal or extended distance but then staye PMID:26711254; reduction of function, classical genetics, Most cells displayed retraction, when the patch began to show some invagination and then returned to PMID:26711254
- TRS20 (TRAPP subunit TRS20): conditional, classical genetics, elevated temperature (37°C), internal diffuse or spotty pattern PMID:23049729; conditional, classical genetics, permissive temperature (27°C), internal diffuse or spotty pattern PMID:23049729
- COF1 (cofilin): conditional, classical genetics, elevated temperature (37°C) PMID:22553351
- VPS34 (phosphatidylinositol 3-kinase VPS34): conditional, classical genetics, elevated temperature (37°C), accumulates in prevacuolar compartment, indicative of a late block in endocytic transport PMID:9724630; conditional, classical genetics, elevated temperature (38°C), impaired delivery of Ste6p to the vacuole PMID:9724630

Further genes annotated to more specific terms (3):
ECM25, VAM6, VPS21

Child terms with annotated genes: endocytosis: abnormal (sucrose) (3); endocytosis: abnormal (hydroxyurea) (1)
